Disease: Pierson syndrome
Species: Mus musculus
Database: Rat Genome Database disease ontology annotations
Description: A syndrome characterized by nephrotic syndrome with diffuse mesangial sclerosis, proteinuria, microcoria, absence of the pupillary dilator muscle in the iris, ciliary muscle atrophy, and abnormal eye development with lens-shape, retinal and corneal anomalies that has material basis in homozygous or compound heterozygous mutation in the LAMB2 gene on chromosome 3p21.
Identifier: DOID:0060852
Synonyms: congenital nephrotic syndrome with ocular abnormalities and congenital myasthenic syndrome; microcoria and congenital nephrotic syndrome; microcoria-congenital nephrosis syndrome; microcoria-congenital nephrotic syndrome
Parent terms: is a autosomal recessive disease; is a nephrotic syndrome; is a pupil disease; is a Multiple Abnormalities; is a Eye Abnormalities
Evidence codes: IAGP association of genotype and phenotype; IMP mutant phenotype; ISO sequence orthology

Genes annotated directly (3):
- Tns2 (tensin 2): IAGP from MouseDO
- Lamb2 (laminin, beta 2): IAGP from MouseDO; IMP PMID:15367484; ISO from OMIM; 4 more
- Dicer1 (dicer 1, ribonuclease type III): ISO from ClinVar PMID:19556464
